sub-surface cisterna
Homo sapiens, Harmonizome dataset COMPARTMENTS Text-mining Protein Localization Evidence Scores

Specialization of the hypolemmal cisterna consisting of either single profiles or closely apposed stacks of endoplasmic reticulum in which the lumen is obliterated, lying 10-20 nm beneath the plasma membrane. (Gene Ontology, GO_1990040)

Set type: cellular component
Association: protein-cellular component associations from automated text-mining of biomedical literature
Measurement: association by text-mining

Genes (20):
JPH3 MARCHF7 CAMK4 TMBIM4 ADRA2A CSN3 RYR1 GJB1 SDF4 GJB2 CALM2 CALM3 CALM1 RYR2 G6PC1 DNAH8 TH CALB2 ACHE CALB1
